Gene set: GOBP_NEURAL_PLATE_REGIONALIZATION
Species: Mus musculus
Database: MSigDB 2026.2.Mm, GO biological process
Description: neural plate regionalization
Exact source: GO:0060897

Members (5):
Ssbp3, Bmpr1a, Celsr2, Tbx18, Nog
